Gene list: RmlC-like cupin domain
Species: Homo sapiens
Database: Harmonizome dataset InterPro Predicted Protein Domain Annotations
Link: https://www.ebi.ac.uk/interpro/entry/IPR011051
Set type: protein domain
Association: protein-protein domain associations by sequence similarity to domain signatures
Measurement: association by computational motif search

Genes (9):
HAAO, PIR, ADI1, GGCX, CENPC, MPI, CDO1, ADO, HGD
